Organism: Homo sapiens
Source: Harmonizome dataset GeneRIF Biological Term Annotations
Set type: biological term
Association: gene-biological term associations from literature-supported statements describing functions of genes
Measurement: association by literature curation

Genes (114):
HSD17B10, TRPV4, PTPN1, ITM2B, KLK1, TNF, EYA3, IL1B, PKM, SLCO1B1, APOA5, PTGS2, P2RY2, ALOX12, STAT5A, APOE, TGFB2, CYP2C8, UGT1A6, REN, UGT2B17, GSTT2, BAX, ODC1, F2R,
TPMT, CYP2C19, CYP3A4, NR3C2, LEP, CYP24A1, BCL2, IDO1, NR1I2, ALOX15, CYP2B6, UGT1A8, GPBAR1, GSTM1, RXRA, SLC47A2, SNCA, HMOX1, FGF23, ABCD3, PRKN, ABCC6, SHBG, GIP, CYP2E1,
LPO, EHMT2, FLG, GSTT1, CTH, CYP1A1, XDH, CTSD, HSD11B2, COMT, UGT1A9, IL6, PEMT, CYP3A5, CYP27B1, ABCC4, UCP2, IL17A, MR1, PLA2G6, CYP2D6, F2RL1, APP, SULT2A1, PPARG,
MTHFR, UGT2B10, UGT1A1, CDKN1A, NFE2L2, MTAP, ADORA2A, ABCB1, TGFBR2, CNR2, HDAC1, ABCG2, ABCD2, AQP9, DCT, MLH1, ABCC2, AOC3, CYP1B1, CASP3, PON1, CD40LG, AHR, CYP2R1, PTGDR2,
SERPINA6, CYP26A1, CYP2C9, HBEGF, STAT5B, GJD2, CLSTN1, UGT2B7, CDKN2A, AKT1, RRM2, VDR, PLA2G4C, ABCC3

Gene list: metabolites
